Rheaume et al.Nat Commun.11, Retina
Mus musculus, CellMarker 2.0

Cell Ontology: CL:0000740
Papers: Single cell transcriptome profiling of retinal ganglion cells identifies cellular subtypes. Nature communications 2018 (PMID 30018341)
Tissue: Retina
Condition: normal

Marker genes (9):
- Armc2 (armadillo repeat containing 2): single-cell sequencing (PMID 30018341)
- Synpo (synaptopodin): single-cell sequencing (PMID 30018341)
- Tpbgl (trophoblast glycoprotein-like): single-cell sequencing (PMID 30018341)
- Prps2 (phosphoribosyl pyrophosphate synthetase 2): single-cell sequencing (PMID 30018341)
- Hcrtr2 (hypocretin (orexin) receptor 2): single-cell sequencing (PMID 30018341)
- Gjc1 (gap junction protein, gamma 1): single-cell sequencing (PMID 30018341)
- Matcap2 (microtubule associated tyrosine carboxypeptidase 2): single-cell sequencing (PMID 30018341)
- Lacc1 (laccase domain containing 1): single-cell sequencing (PMID 30018341)
- Stxbp6 (syntaxin binding protein 6 (amisyn)): single-cell sequencing (PMID 30018341)
